Organism: Gallus gallus
Source: Gene Ontology annotations
Aspect: biological process
Evidence codes: IBA biological aspect of ancestor; IEA electronic annotation

Genes annotated directly (5):
- FST (follistatin): involved in, IBA
- FSTL3 (follistatin like 3): involved in, IBA
- ITGA3 (integrin subunit alpha 3): involved in, IEA
- SFRP4 (secreted frizzled related protein 4): involved in, IEA
- TWSG1: involved in, IBA

Further genes annotated to more specific terms (54):
- LEMD3 (LEM domain containing 3)
- VWC2 (von Willebrand factor C domain containing 2)
- BMP4 (bone morphogenetic protein 4)
- CER1 (cerberus 1, DAN family BMP antagonist)
- TMEM53 (transmembrane protein 53)
- NUMA1 (nuclear mitotic apparatus protein 1)
- SMURF2 (SMAD specific E3 ubiquitin protein ligase 2)
- TRIM33 (tripartite motif containing 33)
- VWC2L (von Willebrand factor C domain containing 2 like)
- GPR155 (G protein-coupled receptor 155)
- UBE2O (ubiquitin conjugating enzyme E2 O)
- SMAD6 (SMAD family member 6)
- RNF165 (ring finger protein 165)
- CRB2 (crumbs 2, cell polarity complex component)
- SKIL (SKI like proto-oncogene)
- FKBP8 (FK506 binding protein 8)
- NOG2 (noggin 2)
- LOC429249 (IgGFc-binding protein-like)
- FBXL15 (F-box and leucine rich repeat protein 15)
- FBN1 (fibrillin 1)
- SKOR1 (SKI family transcriptional corepressor 1)
- HIPK2 (homeodomain interacting protein kinase 2)
- NOTCH1 (notch 1)
- NGLY1 (N-glycanase 1)
- LOC693258 (noggin 4)
- RBPJ (recombination signal binding protein for immunoglobulin kappa J region)
- GDF5 (growth differentiation factor 5)
- CHRDL1 (chordin like 1)
- CYR61 (cysteine rich angiogenic inducer 61)
- NOG (noggin)
- SOST (sclerostin)
- ZNF423 (zinc finger protein 423)
- SHH (sonic hedgehog)
- ILK (integrin linked kinase)
- SOX11 (SRY-box 11)
- LRP2 (LDL receptor related protein 2)
- CHRDL2 (chordin like 2)
- RBPMS2 (RNA binding protein, mRNA processing factor 2)
- SPG20 (spastic paraplegia 20 (Troyer syndrome))
- TNFAIP6 (TNF alpha induced protein 6)
- SKI (SKI proto-oncogene)
- SCUBE3 (signal peptide, CUB domain and EGF like domain containing 3)
- CDH5 (cadherin 5)
- HTRA3 (HtrA serine peptidase 3)
- CHRD (chordin)
- A0A8V0YA64
- SOSTDC1 (sclerostin domain containing 1)
- PPP1R8 (protein phosphatase 1 regulatory subunit 8)
- SULF1 (sulfatase 1)
- GREM1 (gremlin 1, DAN family BMP antagonist)
- KDR (kinase insert domain receptor)
- ELAPOR2 (endosome-lysosome associated apoptosis and autophagy regulator family member 2)
- SORL1 (sortilin related receptor 1)
- ATVR1 (serine/threonine-protein kinase receptor)

GO term: regulation of BMP signaling pathway
Any process that modulates the frequency, rate or extent of the activity of any BMP receptor signaling pathway.
Identifier: GO:0030510
Synonyms: regulation of BMP signalling pathway; regulation of bone morphogenetic protein signaling pathway; regulation of bone morphogenetic protein signalling pathway
Parent terms: is a regulation of transmembrane receptor protein serine/threonine kinase signaling pathway; is a regulation of cellular response to growth factor stimulus
Regulates: regulates BMP signaling pathway
Child terms with annotated genes: positive regulation of BMP signaling pathway (23); negative regulation of BMP signaling pathway (32)
